# lysophospholipid:sodium symporter activity

Organism: Mus musculus
Source: Gene Ontology annotations
Aspect: molecular function
Evidence codes: IBA biological aspect of ancestor; IDA direct assay; IEA electronic annotation; ISO sequence orthology

Enables the directed movement of lysophospholipids from one side of a membrane to the other. A lysophospholipid is a phospholipid that lacks one of its fatty acyl chains; it is an intermediate formed during digestion of dietary and biliary phospholipids.

Genes annotated directly (2):
- Mfsd2a (MFSD2 lysolipid transporter A, lysophospholipid): enables, IDA (part of lysophospholipid transport; has input lysophosphatidylcholine; has input lysophosphatidylethanolamine 16:0) PMID:24828044; IDA PMID:34349262; IBA; IEA; 1 more
- Spns1 (SPNS lysolipid transporter 1, lysophospholipid): enables, IEA; ISO (part of lysophospholipid transport; occurs in lysosome) PMID:36161949

Identifier: GO:0051978
Parent terms: is a solute:sodium symporter activity; is a organophosphate ester transmembrane transporter activity; is a lipid transmembrane transporter activity; is a carbohydrate derivative transmembrane transporter activity
